Organism: Homo sapiens
Source: Harmonizome dataset DisGeNET Gene-Disease Associations
Set type: disease
Association: gene-disease associations curated from genetic association studies
Measurement: genetic association by data aggregation from genome-wide association and other genetic association studies

Genes (14):
OPTN, OPA1, IMMT, WFS1, KIF1B, CCDC50, PACC1, ERG, MED12, SSBP1, MFN2, PHLDA2, OPA3, SLC14A1

Set: Dominant Hereditary Optic Atrophy
Link: https://www.disgenet.org/browser/0/1/0/C4551508
